# adrenomyeloneuropathy

Organism: Homo sapiens
Source: GenCC gene-disease validity submissions

Genes (1):
- ABCD1 (ATP binding cassette subfamily D member 1): supportive (x-linked, Orphanet) PMID:20301491

Identifier: MONDO:0015339
